Transcription factor: JUNB (JunB proto-oncogene, AP-1 transcription factor subunit) (part 4 of 4)
Species: Homo sapiens
Database: UniBind robust binding sites
Method: ChIP-seq peaks with a well-placed motif match, within 1000 bases of a transcription start site; from most of the collection's experiments

Genes with a site, most supported first, continued:
GTPBP3, FCHO1, ARRDC2, ENSG00000279172, IL12RB1, MPV17L2, PDE4C, JUND, MIR3188, MIR3189, UBA52, TSSK6, NDUFA13, ENSG00000258674, ZNF429, AC123912.2, ENSG00000274503, ENSG00000283201, LINC00662, LINC02987, AC005307.1, POP4, AC008805.2, AC010504.1, GPI,
GRAMD1A, ENSG00000269303, CD22, DMKN, TMEM147, TMEM147-AS1, ZBTB32, HSPB6, PROSER3, ENSG00000267786, ENSG00000267142, ZNF382, ZNF540, ZNF571, RASGRP4, FBXO27, ENSG00000288919, ENSG00000269460, DYRK1B, ENSG00000187534, PLD3, C19orf47, BLVRB, SPTBN4, SNRPA,
ACTMAP, RAB4B, ENSG00000171570, HNRNPUL1, ENSG00000269800, AC243960.3, ENSG00000289298, LINC01480, CEACAM21, AC243960.1, DEDD2, ZNF526, CIC, PSG8-AS1, ZNF576, IRGQ, SRRM5, SMG9, AC245748.3, ENSG00000279095, CEACAM19, ENSG00000288773, APOE, ERCC2, GIPR,
CCDC61, IGFL4, CALM3, PPP5D1P, ENSG00000279161, AP2S1, BICRA, CARD8, CARD8-AS1, AC008403.3, RASIP1, GYS1, RUVBL2, RPL13A, SCAF1, PTOV1, MIR4751, VRK3, NAPSB, POLD1, JOSD2, TMEM277P, ENSG00000267990, MIR8074, SIGLECL1,
NKG7, ENSG00000268889, SIGLEC10, ZNF175, RPL9P33, ZNF836, ENSG00000267827, AC010320.1, PPP2R1A, ENSG00000268015, ZNF331, NDUFA3, OSCAR, ENSG00000213016, LILRB1, LILRB4, NCR1, TNNI3, SYT5, AC020922.4, COX6B2, UBE2S, ZNF628, ENSG00000269859, U2AF2,
NLRP4, ZNF583, ZNF460, ZNF460-AS1, ZNF543, ZNF548, ENSG00000269533, ZNF587, ZSCAN18, ZNF8-ERVK3-1, ZNF8-DT, ZNF8, RPS5, MIR4754, TRIM28, RN7SL525P, ENSG00000233684, AC092159.3, TRAPPC12, RNASEH1, RNASEH1-DT, ENSG00000286905, CMPK2, ENSG00000225642, ID2,
ID2-AS1, ENSG00000290023, ENSG00000242136, ADAM17, ENSG00000271855, KLF11, AC104794.2, NOL10, RN7SL832P, RNA5SP85, CYRIA, AC008164.1, RAD51AP2, LINC01376, MIR4757, LOC100507562, ENSG00000228999, LINC01884, AC012506.2, ATAD2B, AC009228.1, DNAJC27, DNAJC27-AS1, AC013267.2, DTNB,
ENSG00000227133, RPL37P11, AGBL5, AGBL5-AS1, AC013403.2, TRIM54, ZNF513, ZNF512, ENSG00000259080, BABAM2, RBKS, AC104695.4, TRMT61B, CAPN14, XDH, MEMO1, NDUFAF7, CEBPZ, PRKD3, ENSG00000289545, ENSG00000290100, CYP1B1, LINC02613, TTC39DP, MTA3,
AC010883.3, ENSG00000252804, C1GALT1C1L, SIX2, ENSG00000228481, BCYRN1, RN7SKP119, CIMIP6, PPIAP63, ENSG00000270569, ENSG00000228590, PUS10, PEX13, AC093159.1, MDH1, WDPCP, ENSG00000251775, AC012368.1, ENSG00000290118, AFTPH, ENSG00000260101, SERTAD2, RAB1A, LOC105374780, RN7SL635P,
C1D, AC017083.1, ARHGAP25, NFU1, PCBP1, TIMCC, AC022201.2, ATP6V1B1-AS1, AC007881.2, SPR, RAB11FIP5, AC010913.1, C2orf78, LOC112268419, TET3, BOLA3, BOLA3-DT, DQX1, AUP1, HTRA2, LOXL3, MIR5000, TACR1-AS1, MRPL19, AC110614.1,
AC073091.4, CTNNA2, DNAH6, DUXAP1, AC022210.2, ENSG00000225787, RETSAT, ELMOD3, SH2D6, ENSG00000203363, IMMT, AC009309.1, CHMP3, ENSG00000233999, MIR4435-1, ENSG00000232508, ENSG00000283270, KANSL3, TSGA10, LIPT1, ENSG00000273155, AFF3, LOC105373508, TBC1D8, TBC1D8-AS1,
SNORD89, ENSG00000289167, IL1R1, IL18RAP, AC007278.1, LINC01102, ENSG00000235319, ENSG00000290119, ST6GAL2, AC005040.2, GCC2, RANBP2, AC114776.1, ENSG00000236307, AC093675.2, IL36A, ENSG00000234174, PAX8-AS1, ENSG00000234997, SLC35F5, LINC01191, LOC124906194, AC016721.1, DDX18, EN1,
ENSG00000270798, ENSG00000286481, LINC01826, IWS1, MTND5P23, NCKAP5-AS2, MIR3679, RNA5SP104, MGAT5, LCT-AS1, LINC02631, KYNU, ENSG00000276706, AC079163.2, LINC01911, ENSG00000281469, ENSG00000281772, LOC105373682, RND3, STAM2, AC079790.2, GPD2, RNU6-932P, UPP2, MIR6888,
BAZ2B, LY75, LY75-CD302, RBMS1, ENSG00000224467, ENSG00000230918, GALNT3, AC009495.3, PPIG, SLC25A12, METAP1D, ENSG00000232555, LOC100289479, LINC01305, LNPK, RNU5E-9P, ENSG00000237298, AC093911.1, MIR4437, ENSG00000289389, PPP1R1C, PDE1A, NCKAP1, DUSP19, NUP35,
ENSG00000213120, AC093639.2, ZC3H15, GULP1, MIR1245A, MIR1245B, PMS1, AKAP19, INPP1, NAB1, AC006460.2, MYO1B-AS1, ENSG00000274845, CAVIN2, LINC01790, AC010983.1, LINC01827, STK17B, RN7SL820P, GTF3C3, PGAP1, SF3B1, FTCDNL1, TYW5, MAIP1,
SPATS2L, ENSG00000244301, NIF3L1, PPIL3, ORC2, NDUFB3, HYCC2, CASP10, STRADB, ALS2, NOP58, CARF, WDR12, RAPH1, NRP2, ENSG00000225216, AC007383.3, SNORD51, ENSG00000277502, snoZ196, CMKLR2, FASTKD2, MDH1B, AC007879.2, CCNYL1,
ENSG00000228111, HSPA8P6, KANSL1L, AC006994.2, AC108066.2, AC093865.1, AC122136.1, MREG, RN7SKP43, RUFY4, CXCR1, TMEM256P2, ENSG00000228670, ACSL3, ENSG00000224121, SERPINE2, ENSG00000224826, DOCK10, IRS1, AC010735.2, RHBDD1, COL4A4, AGFG1, MIR5703, SCYGR10,
LINC01807, SP140, SP110, ENSG00000289157, GPR55, AC012507.3, HTR2B, ARMC9, AC017104.3, SNORD20, PTMA, GIGYF2, ATG16L1, UGT1A6, HJURP, ENSG00000280744, MTERF4, ENSG00000289253, ENSG00000289556, RBCK1, ENSG00000234282, TMEM239, UBOX5, FASTKD5, LINC01730,
RASSF2, ENSG00000233578, GPCPD1, FERMT1, MIR8062, ENSG00000230990, LOC613266, AL049794.2, AL121892.1, AL035045.1, ENSG00000212555, LINC00652, LCDR, ENSG00000225803, AL121759.1, LOC105372564, CD93, LINC00656, CST9LP2, GINS1, ENSG00000236542, MCTS2, CBFA2T2, ENSG00000181741, AL109923.1,
GSS, PROCR, EIF6, FER1L4, SCAND1, CNBD2, EPB41L1, TGIF2, DLGAP4-AS1, RAB5IF, SNHG17, SNORA71A, SNHG11, RN7SL116P, SACK1D, ENSG00000229976, MIR6871, RPL23AP81, ENSG00000235088, ENSG00000288843, HNF4A, SERINC3, PKIG, ENSG00000132832, STK4,
NDUFB4P10, WFDC6, ENSG00000291238, TNNC2, CTSA, NEURL2, AL162458.1, MMP9, CD40, SLC35H1, LOC124904917, EYA2-AS1, LOC100131496, LINC00494, AL137078.2, AL049541.1, DDX27, ZNFX1, ZFAS1, CEBPB, ADNP, ADNP-AS1, ZFP64, LINC01524, ENSG00000231703,
AC006076.1, CASS4, AL109806.2, AL035541.1, ZBP1, MIR298, CTSZ, PHACTR3, SS18L1, AL354836.1, ENSG00000275437, RPL7P3, ENSG00000273812, ENSG00000289634, AL357033.3, HELZ2, LIME1, ENSG00000273047, C20orf204, RNU6-954P, ENSG00000277572, HSPA13, SAMSN1, LINC02920, LOC105369292,
AP001172.1, ENSG00000227330, RNU2-55P, ENSG00000213885, LINC00158, MIR155HG, LINC00515, LINC01695, LINC00161, ENSG00000236056, AP000254.2, IFNAR2, IFNAR2-IL10RB, DNAJC28, LOC124905013, ENSG00000230212, ENSG00000223741, DSCR9, BRWD1, ENSG00000255568, MX2, AP006748.1, PCSEAT, UMODL1, WDR4,
NDUFV3, KRTAP10-4, KRTAP12-5P, ENSG00000236519, SUMO3, AL844908.2, ENSG00000288842, PCBP3, LOC101928796, SPATC1L, ENSG00000228404, MCM3AP, YBEY, ENSG00000253691, ADA2, ENSG00000287146, ENSG00000281548, RPL8P5, LINC00896, KLHL22, MIR649, PPIL2, IGLVI-70, ENSG00000249333, ENSG00000253823,
IGLV9-49, ENSG00000253120, IGLV3-32, ENSG00000253234, GNAZ, RSPH14, RAB36, GUSBP11, ENSG00000237601, ENSG00000231933, MIATNB, ENSG00000276991, AL008638.3, ENSG00000276675, LIF-AS1, TBC1D10A, ENSG00000230137, ENSG00000214161, PES1, SMTN, PRR14L, YWHAH-AS1, ENSG00000236054, ENSG00000288777, NCF4,
C1QTNF6, TRIOBP, ENSG00000288106, APOBEC3C, ENSG00000284554, LOC101927202, AL031590.1, RPL3, SNORD43, RPS19BP1, ENSG00000235647, MRTFA-AS1, CCDC134, SREBF2, WBP2NL, MCAT, PARVG, ENSG00000279642, PRR5, AL008718.2, LOC124905143, PIM3, CR559946.1, TYMP, CHL1-AS1,
ENSG00000253049, ENSG00000275981, LOC124906209, ENSG00000291007, SRGAP3-AS2, NUP210, ENSG00000223398, XPC, LSM3, CCDC174, RBSN, ENSG00000289750, COL6A4P1, SH3BP5, ENSG00000249786, MIR4270, COLQ, HACL1, BTD, AC090945.1, GALNT15, AC090953.2, ENSG00000226441, SATB1, ENSG00000289130,
ENSG00000228791, ENSG00000213871, NGLY1, OXSM, ENSG00000287774, AC011816.2, MLH1, EPM2AIP1, RNU6-1301P, GOLGA4, GOLGA4-AS1, VILL, DDTP1, MIR6822, ENSG00000284669, LOC105377035, XIRP1, AC092053.6, RPSA, RN7SL411P, AC122683.1, LOC105377043, MRPS31P1, ULK4, TRAK1,
ZBTB47, AC006059.4, ENSG00000227245, AC124045.1, CCR9, ENSG00000236930, ENSG00000288724, UQCRC2P1, CCR5, CCRL2, CCR5AS, LRRC2-AS1, ENSG00000238013, PTPN23, PTPN23-DT, RPS27P30, ZNF589, NME6, ENSG00000289043, PFKFB4, SLC26A6, CCDC71, AC121247.1, MIR4271, GNAI2,
HYAL3, NAA80, RNA5SP131, DCAF1, MIRLET7G, WDR82, PBRM1, ITIH4, RFT1, DCP1A, CACNA2D3-AS1, MIR3938, ARHGEF3, DENND6A, DENND6A-DT, FLNB, KCTD6, AC116036.2, AC138057.1, ATXN7, SCAANT1, PSMD6-AS1, MAGI1-AS1, EOGT, ENSG00000244513,
FRMD4B, RNU6-281P, AC134508.2, MTCO3P47, ENSG00000244461, AC108690.1, AC017015.2, LINC00971, CGGBP1, C3orf38, MTHFD2P1, GPR15, LINC00973, TMEM30CP, TBC1D23, TFG, ABI3BP, CEP97, NXPE3, ENSG00000242759, LINC01215, HHLA2, AC117430.1, CD96, ENSG00000244144,
SLC9C1, SLC35A5, NAA50, GRAMD1C, AC093010.2, TIGIT, MIR568, AC093010.3, AC092468.1, LINC00901, ENSG00000274732, ADPRH, PLA1A, LRRC58, BTNL12P, RNU4-62P, RN7SL172P, HCLS1, EAF2, IQCB1, CD86, CSTA, PARP14, ENSG00000239523, LOC124906346,
MIR6083, ENO1P3, ITGB5, MUC13, DAGARR, FAM86JP, LINC02614, ALDH1L1, ALDH1L1-AS2, ENSG00000288769, MIR7976, ABTB1, RPN1, ACAD9, ACAD9-DT, TMCC1, MRPL3, LOC105374114, AC010207.1, AMOTL2, DZIP1L, NME9, CEP70, RPL23AP40, TPT1P3,
ENSG00000285558, TFDP2, RNU6-425P, U2SURP, U2SURP-AS1, AC018450.2, AC018450.1, DIPK2A, ENSG00000244358, GYG1, WWTR1-AS1, WWTR1, RNU6-720P, PFN2, ENSG00000240477, LINC01998, ENSG00000241143, ENSG00000271711, P2RY12, ENSG00000239941, RAP2B, ENSG00000279305, TIPARP, ENSG00000240875, LINC00881,
ENSG00000289409, CCNL1, AC092944.1, MIR16-2, MIR15B, MTND4LP10, ENSG00000242178, ENSG00000240033, HMGN2P26, AC092954.1, AC092954.2, ENSG00000241383, MECOM, TERC, Telomerase-vert, ENSG00000244039, ENSG00000287899, LINC02068, NAP1L5P1, LOC124900555, NLGN1-AS1, TBL1XR1, LINC00578, ENSG00000270321, PIK3CA-DT,
MFN1, SOX2-OT, ENSG00000278026, RPL7L1P8, AC021055.1, ENSG00000251730, KLHL6, ABCF3, VWA5B2, ALG3, EEF1AKMT4, EEF1AKMT4-ECE2, PSMD2, FAM131A, EPHB3, LOC107986163, AC107294.3, LIPH, ENSG00000234548, LINC02052, MCF2L2P1, ENSG00000289971, ENSG00000289331, ENSG00000224187, AC092941.2,
CCDC50, LINC02028, LOC102724877, XXYLT1-AS2, RN7SL36P, TNK2, PCYT1A, NAA50P2, RNU6-646P, DLG1, DLG1-AS1, FYTTD1, RUBCN, FGFRL1, CTBP1-DT, AC147067.1, FAM193A, ENSG00000248840, MRFAP1, PSAPL1, AFAP1, ACOX3, TRMT44, FAM86KP, LOC100422637,
AC099550.1, ENSG00000283219, MIR218-1, MIR7978, DHX15, ATP5MGP3, ENSG00000251638, SMIM20, AC024132.1, LINC02261, AC097480.1, ENSG00000286212, ARAP2-AS1, ARAP2, MIR4801, TBC1D1, LINC01258, AC021860.1, TLR1, KLHL5, LIAS, RPL9, UGDH, UGDH-AS1, RNU7-74P,
RBM47, RNU6-1195P, LOC105374428, GUF1, AC096586.1, RPL21P52, NFXL1, NIPAL1, CNGA1, LOC124900886, SLAIN2, FRYL, AC027271.1, LRRC66, TMEM165, SRD5A3-AS1, EXOC1-AS1, CEP135, MRPL22P1, AASDH, ENSG00000269921, PAICS, PPAT, AC019133.1, ENSG00000205682,
LOC100131441, ENSG00000236562, AC110809.1, STAP1, UBA6, UBA6-DT, LOC124900175, TMPRSS11F, ENSG00000251284, UGT2B28, ENSG00000215110, SULT1E1, CSN1S1, ODAM, FDCSP, AMTN, ENAM, SLC4A4, ENSG00000249051, AC093677.2, G3BP2, USO1, ENSG00000229717, CCDC158, SHROOM3,
ENSG00000233860, AC107072.1, ENSG00000234036, CCNG2, SLC10A6, NUDT9, SCPPPQ1, ENSG00000249755, SMARCAD1, SMARCAD1-DT, MTTP, TRMT10A, LAMTOR3, AC097459.1, BANK1, ENSG00000286124, ENSG00000224207, MANBA, UBE2D3, ENSG00000246560, SLC9B1, RNU6-351P, ARHGEF38-IT1, TBCK, MCUB,
CASP6, CFI, ENSG00000285330, EGF, ENSG00000249519, ENSG00000288691, NEUROG2, ANK2, RNU1-138P, RN7SL184P, CAMK2D, NDST3, IL21, TUBAP10, PGRMC2, LINC03140, ENSG00000280711, SCLT1, C4orf33, ENSG00000251195, ENSG00000280352, ENSG00000250195, RNU6-531P, ELF2, ENSG00000288785,
CLGN, NOAZFP, SMARCA5, ENSG00000248924, OTUD4, SMAD1-AS2, ENSG00000151611, AC104791.1, ENSG00000279481, MIR7849, ARHGAP10, RNA5SP166, ENSG00000251482, RNA5SP168, RPS3A, AC107074.1, FBXW7-AS1, FBXW7, RPS3AP18, TMEM154, ENSG00000288637, MND1, RAPGEF2, ENSG00000250488, ENSG00000250997,
NPY5R, TKTL2, ENSG00000177803, LOC391713, ENSG00000250725, ENSG00000249623, ENSG00000279384, RNY4P17, CBR4, NEK1, AC097534.1, SAP30-DT, AC116616.1, MARK2P4, WDR17, TEMN3-AS1, RNU2-34P, WWC2-AS1, LINC02363, MIR3945, SNX25, LRP2BP, ANKRD37, LINC02434, ICE1,
ICE1-DT, AC091965.4, ENSG00000279698, MARCHF6-DT, ENSG00000250106, RPS23P5, DNAH5, NACAP6, ENSG00000243538, BASP1, BASP1-AS1, ENSG00000248693, RNU6-363P, SUB1, AC034223.1, LOC124900957, IL7R, MIR580, AC114277.1, ENSG00000248539, EGFLAM-AS4, ENSG00000249071, EGFLAM-AS2, EGFLAM-AS1, DAB2,
TTC33, PRKAA1, ENSG00000288911, SNORD72, CARD6, FBXO4, ENSG00000251131, ENSG00000249888, ENSG00000261604, C5orf34, AC114956.1, MRPS30, MRPS30-DT, SLC60A2P1, PELO-AS1, ENSG00000286048, LINC02105, AC034238.2, IL6ST, IL6ST-DT, RNU6ATAC2P, GPBP1, ACTBL2, ENSG00000250961, AC008786.1,
IPO11, SGTB, SREK1, AC025442.1, LOC105379003, PIK3R1, AK6, RAD17, TAF9, LINC02056, ENSG00000249085, TMEM171, ENSG00000249743, NSA2, GFM2, IQGAP2, F2R, ENSG00000225407, S100Z, ZBED3-AS1, PDE8B, ARSB, HOMER1, LOC124901013, MTX3,
TRMT112P2, SKP1P5, ENSG00000205464, FTH1P9, RNU6-620P, RASA1, ENSG00000288740, CETN3, CETN3-AS1, ENSG00000287180, ENSG00000287447, ARB2A, ARB2A-DT, ARSK, SKIC3, ERAP2, LNPEP, AC008522.1, LOC105379104, GIN1, PPIP5K2, PDZPH1P, ENSG00000289260, ENSG00000248867, TSLP,
STARD4, STARD4-AS1, NREP-AS1, ATG12, AP3S1, COMMD10, ENSG00000271918, TNFAIP8, SRFBP1, LINC02201, PPIC, ENSG00000249996, CEP120, LOC107986448, LINC02240, ENSG00000248752, AC011416.3, CTXN3, HINT1, ENSG00000290020, CDC42SE2, CSF2, PDLIM4, IL5, GDF9,
UQCRQ, AFF4, AFF4-DT, ZCCHC10, ENSG00000287054, LOC105379178, ENSG00000271128, ENSG00000270177, ENSG00000250564, PITX1, AC008406.3, CXCL14, SLC25A48, AC034206.1, CDC25C, ETF1, ENSG00000289155, SNORD63B, HSPA9, PROB1, ECSCR, ENSG00000279686, UBE2D2, H3P25, PURA,
ANKHD1, ANKHD1-EIF4EBP3, EIF4EBP3, PCDHGC5, FCHSD1, PCDH12, RNF14, ENSG00000230789, ENSG00000231579, ENSG00000279130, ENSG00000249881, TCERG1, ENSG00000277568, SPINK6, MARCOL, ADRB2, ABLIM3, AFAP1L1, AC022100.1, RBM22, TNIP1, AC011337.1, AC008625.1, HAVCR2, CYFIP2,
ADAM19, CLINT1, AC091979.1, ADRA1B, PTTG1, HMMR, NUDCD2, MAT2B, ENSG00000253978, RNU6-477P, ENSG00000253269, LCP2, NPM1, LINC01944, RPL26L1, RPL26L1-AS1, CREBRF, STC2, BOD1, ENSG00000253428, LINC01484, OR1X1P, CEP192P1, CLTB, RNF44,
MXD3, DDX41, ENSG00000249129, NHP2, ENSG00000289726, GMCL2, ENSG00000274813, RUFY1, HMGB3P22, ENSG00000243664, SNORD96A, ENSG00000233937, DUSP22, ENSG00000287265, IRF4, SERPINB1, ENSG00000274855, AL445309.1, AL138831.2, ENSG00000288904, MIR3691, FARS2, LYRM4, ENSG00000230570, PAK1IP1,
C6orf52, MAK, SYCP2L, AL022098.1, ENSG00000290062, NEDD9, AL022724.2, LOC101928253, PHACTR1, SIRT5, RANBP9, RNF182, ENSG00000234261, ENSG00000287626, ENSG00000232947, ENSG00000217078, RNU6-1114P, ENSG00000286631, ENSG00000227803, E2F3, SOX4, ENSG00000280443, LINC02828, AL133268.3, KATNBL1P5,
TRIM38, H4C4, H3C4, H2BC7, H1-3, H4C6, HCG11, LOC105374988, H4C9, ZNF184, AL021918.5, AL021918.3, LINC01012, LOC100131289, H3C10, H2BC14, OR2B6, AL358933.1, ZSCAN16-AS1, SCAND3, ENSG00000224157, ENSG00000204709, HCG15, ENSG00000251608, HLA-G,
POLR1H, POLR1HASP, ENSG00000278773, RNF39, TRIM31, ENSG00000224372, HLA-E, GTF2H4, ENSG00000288473, MICA, ENSG00000256851, DDX39B, DDX39B-AS1, PRRC2A, ENSG00000289375, SNORD48, C2, EHMT2, C2-AS1, ATF6B, PRRT1, PPT2, PPT2-EGFL8, LOC100507547, ENSG00000285085,
NOTCH4, HLA-DQB1, TAP2, ENSG00000250264, HLA-DPB2, ENSG00000291111, TAPBP, SYNGAP1, SNRPC, SRPK1, MAPK14, SRSF3, CDKN1A, DINOL, ENSG00000285888, FGD2, CCDC167, ENSG00000229559, MIR4462, ZFAND3, ZFAND3-DT, BTBD9, ENSG00000237947, UNC5CL, TREM1,
TOMM6, ENSG00000289216, PEX6, ENSG00000219222, SCIRT, TMEM63B, MRPL14, SLC35B2, RN7SKP116, OPN5, CENPQ, MMUT, CRISP3, DEFB133, IL17A, RN7SL244P, ENSG00000219163, NANOGP3, ENSG00000146147, BAG2, ENSG00000226803, KHDC1L, RPS6P8, CGAS, ENSG00000218483,
COX7A2, CDC50A, TMEM30A-DT, RNU1-34P, RPL26P20, AL356776.2, LCA5, AL391840.3, AL078599.2, LINC01526, PGM3, RWDD2A, ME1, ENSG00000280232, PKMP3, AKIRIN2, CNR1, LOC124901358, LOC124901521, PM20D2, PM20D2-AS1, ENSG00000220871, ENSG00000226455, RN7SL415P, FHL5,
NDUFAF4, ENSG00000283010, ENSG00000289501, USP45, CCNC, ENSG00000217120, RTN4IP1, QRSL1, CD24, BEND3, AFG1L, RNU6-653P, CCDC162P, RNU6-1115P, AMD1, SLC60A2, SLC60A2-DT, REV3L, TRAF3IP2-AS1, LOC101927664, ENSG00000228624, LINC02534, CALHM4, ROS1, ENSG00000219703,
CEP85L, SERINC1, ENSG00000279114, ENSG00000286299, HDDC2, NCOA7, ENSG00000287731, PTPRK, ENSG00000289190, SAMD3, AKAP7, ARG1, CCN2, MIR548AJ1, TAAR3P, AL032821.1, SLC18B1, SLC2A12, SGK1, MIR3662, LOC124901407, PDE7B, BCLAF1, MAP3K5-AS1, IFNGR1,
AL591468.2, ARFGEF3, ENSG00000272446, HIVEP2, ENSG00000232618, ENSG00000217495, ENSG00000229036, FUCA2, RNA5SP222, AL138916.1, ENSG00000219487, LOC124901426, AL031056.1, TAB2, PPIL4, RNU7-3P, PCMT1, ULBP1, RAET1M, ENSG00000201628, PLEKHG1, AKAP12, ESR1, RNA5SP223, LINC02840,
RPL31P29, AL355297.3, AL355297.2, MIR4466, SNX9, AL391863.2, SYNJ2, TULP4, SYTL3, RSPH3, TAGAP-AS1, LPAL2, LOC102724087, ENSG00000286805, DKFZp451B082, AL450345.1, AL121935.2, AL356123.1, LOC101929460, AL596442.2, ENSG00000227508, PSMB1, INTS1, MAFK, AC073316.1,
AP5Z1, RNU6-218P, ARL4A, ENSG00000271253, DGKB, ENSG00000236318, LINC02889, MACC1, GIRGL, LOC101927769, STEAP1B-AS1, SNORD65C, ENSG00000227436, LINC02981, ENSG00000286507, SKAP2, ENSG00000213786, ENSG00000233830, ZNRF2, MIR550A1, MIR550B1, SLC25A5P5, ENSG00000251999, FKBP9, RPS29P14,
RN7SL505P, BBS9, RP9, BMPER, ENSG00000287249, ENSG00000289089, HERPUD2, HERPUD2-AS1, LINC03013, AC007349.4, ENSG00000290087, GPR141, ENSG00000290149, EPDR1, CFAP144P1, ENSG00000106540, AC004837.3, ENSG00000188185, MPLKIP, SUGCT, INHBA, ENSG00000289403, GLI3, LOC124901619, COA1,
URGCP, H2AZ2-DT, MIR4657, CCM2, ENSG00000224547, FIGNL1, CHCHD2, ENSG00000213644, VN1R38P, ZNF138, LOC441239, CCT6P1, LINC03006, CCT6A2P, RNU6-912P, KCTD7, ENSG00000284461, AC027644.3, NSUN5, CLIP2, ENSG00000287815, CCL24, TMEM120A, ENSG00000289059, GSAP,
ENSG00000273341, AC003988.1, CD36, ENSG00000235243, ABCB4, AC003991.1, ENSG00000270812, CDK14, RBM48, AC000065.1, HEPACAM2, VPS50, CALCR, GNGT1, MIR4652, GNG11, AC003092.1, PON1, SLC25A13, RNU6-532P, SEM1, LMTK2, BHLHA15, ZNF394, ENSG00000273407,
CYP3A43, STAG3, GPC2, STAG3L5P, ENSG00000290682, ENSG00000289690, ENSG00000289691, ZCWPW1, MEPCE, TSC22D4, ENSG00000289760, ENSG00000225807, SLC12A9, SLC12A9-AS1, SRRT, ENSG00000280004, ENSG00000252824, ENSG00000278586, MIR5090, ENSG00000279482, ENSG00000228393, SYPL1, NAMPT, CTB-30L5.1, SLC26A4,
LRRN3, HRAT17, FOXP2, ENSG00000226962, TFEC, CAV2, ENSG00000273571, ENSG00000276100, AC106873.1, MTND4P6, MTCYBP6, FAM3C, ASB15, WASL, WASL-DT, RPS2P31, RNU6-102P, POT1, ENSG00000236105, RBM28, RNU7-27P, CALU, ATP6V1F, FLNC-AS1, MEST,
ENSG00000277269, LOC729998, AKR1B1, BPGM, TMEM140, MIR6509, ENSG00000290805, FAM180A, PTN, TRIM24, TBXAS1, RNU1-58P, AGK, AGK-DT, SSBP1, WEE2-AS1, ENSG00000288882, PRSS3P1, RNU7-20P, EZH2, ENSG00000286171, AC073140.2, RNY4, ZNF786, ZNF783,
LINC00996, NOS3, ATG9B, SLC4A2, FASTK, TMUB1, CHPF2, RHEB, PRKAG2, ENSG00000290095, GALNT11, CNPY1, RBM33, RNF32, RNF32-DT, ESYT2, ENSG00000288985, CLN8, CLN8-AS1, KBTBD11-OT1, MIR4659A, MIR4659B, FAM86B3P, ENSG00000289622, ENSG00000253887,
XKR6, AF131215.7, TDH-AS1, FAM167A, BLK, TUSC3, MTUS1, AC027117.1, INTS10, DOK2, PPP3CC, AC037441.2, RHOBTB2-AS1, TNFRSF10B, TNFRSF10A, TNFRSF10A-DT, STC1, ADAMDEC1, GNRH1, AC009623.3, CCDC25, RNU6-1276P, RNU6-178P, AC025871.3, RPL36AP32,
LOC107986935, LEPROTL1, ENSG00000289334, UBXN8, PPP2CB, TTI2, SNORD13, AC124067.2, AC124067.4, LETM2, TCIM, ENSG00000253133, PLAT, IKBKB, IKBKB-DT, VDAC3, AC103843.1, RNU6-104P, LINC00293, ENSG00000215177, ENSG00000253330, PRKDC, UBE2V2, RNA5SP531, LOC101929268,
ENSG00000288818, ENSG00000253114, AC018607.1, RPS20, SNORD54, ENSG00000253603, SDR16C5, ENSG00000287301, ENSG00000271377, ENSG00000254120, LOC105375875, COXFA4P4, VCPIP1, C8orf44-SGK3, SGK3, RNY3P14, RDH10, RPL7, DSTNP3, LY96, RNU6-1300P, CRISPLD1, CASC9, AC062004.1, RNU6-1220P,
AC036214.2, AC009686.1, FABP4, DPPA3P9, LRRCC1, E2F5, RBIS, CA1, LINC02849, AC090572.3, AC037450.1, RPSAP74, RNU6-925P, NBN, LOC124906712, PIP4P2, CIBAR1, GEM, RNU6-1209P, AC068189.1, ENSG00000270682, AP003467.1, RN7SKP85, OSR2, AC016877.3,
MIR4471, LOC124902079, ODF1, LOC101927245, ENSG00000236939, FZD6, LOC105369147, CTHRC1, RNU7-84P, EBAG9, EBAG9UORF, AC024996.1, LOC105375713, EIF3H, TNFRSF11B, RNU6-12P, CCN3, CYCSP23, SNTB1-AS2, SNTB1, HAS2, AC108136.1, DERL1, FER1L6-AS1, AC100871.2,
NSMCE2, WASHC5, ENSG00000253111, LINC02964, LOC105375747, SOD1P3, LRATD2, ENSG00000253543, RNU11-4P, LOC105375754, CASC11, MYC, MIR1204, ENSG00000278324, RNU4-25P, ENSG00000278275, AC103718.1, GSDMC, CYRIB, ENSG00000253720, ENSG00000225259, ENSG00000289906, ENSG00000278454, ENSG00000289405, ENSG00000279766,
PTP4A3, ENSG00000291308, AC067930.3, GSDMD, LOC100310756, ENSG00000255050, EEF1D, TIGD5, PYCR3, MAPK15, SACK1H, MIR4664, AC234917.1, EPPK1, GPAA1, ZNF7, ZNF252P-AS1, ZNF252P, AL158832.2, RN7SL592P, AL354977.2, GLIS3, ENSG00000228322, CDC37L1, CDC37L1-DT,
ENSG00000288042, DMAC1, PSMC3P1, SMNP, MLLT3, HACD4, TUSC1, IFT74, PLAA, ACO1, RIGI, UBAP1, ENSG00000279336, SPATA31G1, VCP, ENSG00000288699, TESK1, ENSG00000288586, CA9, CREB3, TLN1, AL133410.1, HRCT1, AL512604.3, EBLN3P,
ZCCHC7, LOC105376034, ENSG00000187988, ENSG00000232454, ENSG00000279706, LINC01506, RN7SL570P, SMC5, ENSG00000268364, MIR204, ENSG00000233933, CYP1D1P, ENSG00000228248, FRMD3, KIF27, RMI1, SLC28A3, ENSG00000237747, SPIN1, LOC124902204, AL390791.1, SECISBP2, SEMA4D, NFIL3, IARS1,
SNORA84, MIR3651, BICD2, AL390760.1, PCAT7, MIR6081, CDC14B, MIR1302-8, TMOD1, NANS, AL358937.1, OR13C2, NIPSNAP3A, TMEM38B, ENSG00000232486, ENSG00000234323, ENSG00000230030, ELP1, ABITRAM, TMEM245, MUSK, LPAR1, ENSG00000259953, SUSD1, ENSG00000225513,
PTBP3, PRPF4, CDC26, RNF183, BSPRY, RGS3, WHRN, ENSG00000230284, FBXW2, B3GALT9, CUTALP, DAB2IP, LHX6, OR1J1, RC3H2, NEK6, PSMB7, ENSG00000214593, MAPKAP1, ENSG00000288995, MIR3960, MIR2861, PIP5KL1, SLC25A25, TRUB2,
COQ4, CRAT, ENSG00000204055, TOR1B, ENSG00000224988, ENSG00000288956, AL158207.2, NCS1, LOC124900284, ENSG00000285287, GTF3C5, AL669970.2, COL5A1, LOC124902301, PAEP, ENSG00000238058, PMPCA, ENTR1, INPP5E, AGPAT2, TMEM203, NDOR1, MT-ND1, MT-TL1, MT-TV,
MT-RNR2, MT-TT, MT-TP, GTPBP6, SLC25A6, STS, FAM9A, RNA5SP499, FAM9B, WWC3, ARHGAP6, ENSG00000229083, AC079171.1, LINC02154, VEGFD, CA5B, SYAP1, NHS, ENSG00000236187, PPEF1, SH3KBP1, RN7SKP183, MBTPS2, RNU6-266P, SAT1,
SAT1-DT, LOC127933115, CXorf58, APOO, EIF2S3, ENSG00000289472, SNRPEP9, PCYT1B, MAGEB2, TASL, DYNLT3, RNU7-7P, ENSG00000238123, AL592164.1, AC092268.2, CASK, ENSG00000287223, NDP, DUSP21, ENSG00000270499, TBC1D25, SUV39H1, ENSG00000279155, GRIPAP1, CCNB3,
MAGED1, IQSEC2, PFKFB1, ZC3H12B, MIR223HG, EDA2R, ENSG00000228328, YIPF6, ENSG00000289038, LOC124905293, MIR676, IGBP1, DGAT2L6, DLG3-AS1, CXorf65, ENSG00000224208, CXCR3, XIST, ENSG00000278039, JPX, ENSG00000274430, ENSG00000276784, ENSG00000223650, MIR421, MIR374B,
MIR374C, ENSG00000273974, ENSG00000275254, ENSG00000275625, MIR374A, MIR545, PGK1, ATP7A, ENSG00000248503, ENSG00000233484, MIR548M, AL022151.1, CENPI, DRP2, BTK, RPL36A, RPL36A-HNRNPH2, RAB40A, ENSG00000224031, PRPS1, ACSL4, ENSG00000220541, PLS3, ENSG00000238066, RBBP8P1,
ENSG00000181511, MEMO1P4, SH2D1A, ENSG00000225689, ZDHHC9, PLAC1, SMIM10, MMGT1, SLC9A6, MAP7D3, ARHGEF6, XRCC6P2, MAMLD1, CD99L2, ABCD1, RPL10, AC245140.2, SLC10A3, VBP1, SPRY3, NLGN4Y-AS1
